Organism: Homo sapiens
Source: Human Phenotype Ontology gene annotations

Genes with this phenotype in their diseases (2):
- LIPE (lipase E, hormone sensitive type): LIPE-related familial partial lipodystrophy (ORPHA:435660, very frequent)
- HSD3B2 (hydroxy-delta-5-steroid dehydrogenase, 3 beta- and steroid delta-isomerase 2): Congenital adrenal hyperplasia due to 3-beta-hydroxysteroid dehydrogenase deficiency (ORPHA:90791, occasional)

Further genes annotated to more specific terms (46):
AR, B3GLCT, BRD4, CDC45, CDC6, CDT1, CHRNG, CTCF, DONSON, DVL1, DVL3, ECEL1, ESR2, FDXR, FGFR2, FIG4, FZD2, GAD1, GMNN, HDAC8, IRF6, MAB21L1, MAU2, MYH3, NIPBL,
NR5A1, ORC1, ORC4, ORC6, PMM2, POR, PPP2R3C, RAB3GAP2, RAD21, RIPK4, ROR2, SETBP1, SLC25A24, SMC1A, SMC3, SMCHD1, TP63, TWIST2, UBE3B, VAC14, WNT5A

Phenotype: Abnormal labia majora morphology
An anomaly of the outer labia.
Identifier: HP:0012881
Synonyms: Abnormality of the labia majora; Abnormality of vaginal lips
Parent terms: is a Abnormal labia morphology
Child terms with annotated genes: Hypoplastic labia majora (39); Absence of labia majora (3); Hyperplastic labia majora (1); Fused labia majora (4); Exaggerated rugosity of the labia majora (1)
